Organism: Homo sapiens
Source: ChEA3 tissue library, circulatory
Content: genes co-expressed with the factor in samples of this tissue

Co-expressed genes (300):
ZSCAN18, ETFDH, ZNF528, HSDL2, CAMK2D, PGM5, ZNF615, ARRDC4, ASAH1, ANK2, TCEA3, MAOB, CCSER2, MEF2A, INPP4B, AOPEP, AHI1, TRPM3, RABGAP1L, ZNF44, IGIP, ZNF550, UBR3, KCNT2, ZNF470,
KAT6B, PLCB4, PAM, SSPN, SLC41A1, BEND6, PDE4DIP, PREPL, ZNF441, PBX1, MTURN, TNS1, BMPR1A, SMIM14, ZNF548, NEXN, EPM2AIP1, DMD, MINDY2, PURA, PIGP, PLA2G12A, CDC14B, MICU3, ZNF846,
ARHGEF9, SYNPO2, ZNF91, ZNF880, SLC25A27, ZNF529, PPP1R12B, MITF, ARMH4, KIAA0232, ZNF106, PRKG1, ZNF83, NEK1, LARGE1, STK3, ZNF558, ZNF160, ARHGAP5, FGF1, PPM1A, TRPM7, ZNF844, ZNF781, ZC3H6,
TENT5A, ZNF667, RANBP3L, ZFP28, DYRK2, OXR1, SGCD, PEAK1, ZNF808, WI2-1896O14.1, EPS8, ARHGAP10, MEIS2, CCND2, VSTM4, CERT1, PALM2AKAP2, EDNRA, HDAC9, ZNF471, DLG2, ZNF559-ZNF177, NKIRAS1, JMY, HSPA12A,
MAGI2, DBT, TAPT1, CCDC146, SOS1, PRDM16, CACNA1C, ZDHHC17, SPEG, TMEM47, PCGF5, UBE3A, FBXO25, CRYAB, NBEA, HEMK2, LAMA2, SYNE1, SHC4, TLCD5, NIBAN1, ABAT, PPM1L, KCNJ8, ASH1L,
ZNF248, EVI5, SSBP2, SNAPC3, ERBB4, DYNC2I1, ZBTB41, FBXL4, DPY19L2P1, CBLB, EBF1, KCND3, DIP2C, ZNF283, TPTEP1, RCAN2, IRAG1, THNSL2, CLN5, TSC22D1, ZNF154, PRELP, TRIM23, FABP3, CLK4,
CLIP4, PRKAA2, CXXC5, TRMT13, SOCS5, KANSL1L, ZMYM6, ZNF626, CPED1, PJA2, HAAO, FGGY, TFDP2, PPP1R3C, TMEM106B, UBL3, AC024560.3, ARSG, RNPC3, GRIP2, DTNA, MIGA1, GSTM2, DPY19L2, TCTN1,
CPQ, ZNF506, CELF2, CH17-472G23.4, HIPK3, JAM2, PDE5A, MLYCD, MON2, CATSPERT, OSBPL1A, ZNF37A, NOTCH2NLA, ZFP14, IGSF9B, PRDM5, RGSL1, PCSK7, PSD3, ZNF404, ZNF417, SNX13, MPPED2, HSPB8, GTF2IRD2B,
CAST, SOX6, SYNPO2L, ZNF429, SPEF2, GPRASP1, AP000857.2, NBEAL1, JAK2, FOXO3, RHOQ, FER, ZNF25, CORIN, ZNF546, ZNF347, ABCA8, DCAF10, RBPMS, NFX1, RAB21, CAPS2, NF1, EPHX2, HCFC2,
CYBRD1, RP11-648L3.1, CDK18, ZNF841, ZNF791, ZNF605, ABI2, SOX5, LYST, FEM1B, HYDIN, CCDC91, DIRAS1, RSU1P3, CARINH, CCDC122, FBXO9, MTO1, PARM1, ADAMTSL4, ZNF226, SHPRH, HIVEP2, SLCO3A1, ZNF655,
JPH2, ITGA1, HEYL, LYNX1, KLHL24, BCO2, SH3YL1, RCOR3, ACSS3, HTRA4, CREBRF, DTWD1, CECR7, VNN3P, ZSCAN30, ZNF814, PPP1R12A, ITGA7, TTN, GABPB2, BRD10, DPY19L2P2, SCAF11, CRY2, RGS6,
AKAP19, SPATA6, PTGDS, IFNAR1, ALPK2, MYOM3, NCOA2, ECM2, SLC25A4, NDRG2, CPEB4, ACAD11, PKD1L2, ZNF780B, BCLAF3, KRT8P44, MB, RYR2, CCDC144BP, SLC25A36, ZNF549, TMTC1, TPD52L1, TRDN, MUC20

Transcription factor: ZNF415 (zinc finger protein 415)
